microRNA set: positive regulation of vitamin D receptor signaling pathway (GO:0070564)
Species: Homo sapiens
Database: miEAA, GO Annotations indirect mature

microRNAs (184):
hsa-let-7a-5p, hsa-let-7b-5p, hsa-let-7c-5p, hsa-miR-1178-5p, hsa-miR-1208, hsa-miR-122-5p, hsa-miR-1237-5p, hsa-miR-124-3p, hsa-miR-1250-3p, hsa-miR-125b-5p, hsa-miR-1260a, hsa-miR-1260b, hsa-miR-1262, hsa-miR-128-3p, hsa-miR-1292-5p, hsa-miR-1293, hsa-miR-1304-3p, hsa-miR-141-5p, hsa-miR-153-5p, hsa-miR-15a-5p, hsa-miR-16-5p, hsa-miR-1827, hsa-miR-188-3p, hsa-miR-18a-3p, hsa-miR-197-3p,
hsa-miR-1976, hsa-miR-203a-5p, hsa-miR-214-5p, hsa-miR-2278, hsa-miR-2681-5p, hsa-miR-2682-5p, hsa-miR-26b-5p, hsa-miR-27a-3p, hsa-miR-27b-3p, hsa-miR-2861, hsa-miR-298, hsa-miR-31-5p, hsa-miR-3127-3p, hsa-miR-3156-3p, hsa-miR-3158-5p, hsa-miR-3165, hsa-miR-3170, hsa-miR-3173-3p, hsa-miR-3180, hsa-miR-3180-3p, hsa-miR-3180-5p, hsa-miR-3195, hsa-miR-3196, hsa-miR-320e, hsa-miR-328-5p,
hsa-miR-335-5p, hsa-miR-346, hsa-miR-34b-5p, hsa-miR-3616-5p, hsa-miR-363-5p, hsa-miR-3667-3p, hsa-miR-3679-3p, hsa-miR-3689d, hsa-miR-3692-3p, hsa-miR-3940-3p, hsa-miR-3960, hsa-miR-412-3p, hsa-miR-423-3p, hsa-miR-4258, hsa-miR-4278, hsa-miR-4279, hsa-miR-4290, hsa-miR-4311, hsa-miR-4318, hsa-miR-4418, hsa-miR-4438, hsa-miR-4446-5p, hsa-miR-4467, hsa-miR-4471, hsa-miR-4483,
hsa-miR-4488, hsa-miR-449c-5p, hsa-miR-4524b-3p, hsa-miR-4659a-3p, hsa-miR-4659b-3p, hsa-miR-4667-3p, hsa-miR-4691-5p, hsa-miR-4697-5p, hsa-miR-4701-3p, hsa-miR-4716-3p, hsa-miR-4722-3p, hsa-miR-4724-3p, hsa-miR-4731-5p, hsa-miR-4734, hsa-miR-4766-5p, hsa-miR-4769-3p, hsa-miR-4795-5p, hsa-miR-484, hsa-miR-486-3p, hsa-miR-488-5p, hsa-miR-5002-3p, hsa-miR-504-3p, hsa-miR-509-3-5p, hsa-miR-509-5p, hsa-miR-5193,
hsa-miR-519d-5p, hsa-miR-520a-5p, hsa-miR-525-5p, hsa-miR-543, hsa-miR-548ac, hsa-miR-548ae-3p, hsa-miR-548ah-3p, hsa-miR-548aj-3p, hsa-miR-548am-3p, hsa-miR-548aq-3p, hsa-miR-548au-3p, hsa-miR-548bb-3p, hsa-miR-548d-3p, hsa-miR-548h-3p, hsa-miR-548j-3p, hsa-miR-548u, hsa-miR-548x-3p, hsa-miR-548z, hsa-miR-5572, hsa-miR-5681a, hsa-miR-573, hsa-miR-574-3p, hsa-miR-580-3p, hsa-miR-596, hsa-miR-6077,
hsa-miR-6083, hsa-miR-615-5p, hsa-miR-6501-3p, hsa-miR-660-3p, hsa-miR-6727-3p, hsa-miR-6732-5p, hsa-miR-6734-3p, hsa-miR-6735-3p, hsa-miR-6736-5p, hsa-miR-6737-5p, hsa-miR-6741-5p, hsa-miR-6745, hsa-miR-6747-3p, hsa-miR-6748-3p, hsa-miR-6749-3p, hsa-miR-6749-5p, hsa-miR-6754-3p, hsa-miR-6756-3p, hsa-miR-6756-5p, hsa-miR-6758-5p, hsa-miR-6760-3p, hsa-miR-6766-5p, hsa-miR-6769a-3p, hsa-miR-6772-3p, hsa-miR-6782-3p,
hsa-miR-6792-3p, hsa-miR-6794-5p, hsa-miR-6795-3p, hsa-miR-6805-5p, hsa-miR-6807-5p, hsa-miR-6812-5p, hsa-miR-6816-5p, hsa-miR-6817-5p, hsa-miR-6819-5p, hsa-miR-6826-3p, hsa-miR-6851-5p, hsa-miR-6855-5p, hsa-miR-6856-5p, hsa-miR-6880-5p, hsa-miR-6882-3p, hsa-miR-6885-5p, hsa-miR-6887-3p, hsa-miR-6891-5p, hsa-miR-6894-3p, hsa-miR-7106-5p, hsa-miR-7112-5p, hsa-miR-7151-3p, hsa-miR-7155-5p, hsa-miR-7161-5p, hsa-miR-7702,
hsa-miR-7704, hsa-miR-7854-3p, hsa-miR-8059, hsa-miR-8071, hsa-miR-8072, hsa-miR-9-5p, hsa-miR-92a-1-5p, hsa-miR-92a-3p, hsa-miR-942-5p
